NFE2L3 (NFE2 like bZIP transcription factor 3)
Homo sapiens, ChEA3 tissue library, lung

Content: genes co-expressed with the factor in samples of this tissue

Co-expressed genes (300):
CEP95, NCKAP1, RYKP1, PHF14, OSTCP1, CBX3, AC007325.3, AC023491.1, ANO1, PLEKHA8, NPEPPS, TAS2R30, PSME4, CKS1BP6, ARHGAP29, RP11-274J7.3, AADACP1, TFAM, PURB, VMP1, PABPC1, BIRC6, GPR135, CTC-455F18.3, TAS2R20,
TAS2R19, OR13K1P, SULF2, BLZF2P, RBAK, USP34, TAS2R3, SMG1, PSMD10P1, OR13H1, RP11-140L24.4, TAS2R50, SF3A3P1, RALGAPA1P1, SLC35F2, RP11-260A9.1, RBM12B, RP11-470B22.1, CLDN20, RFC4, ARHGEF28, RASA1, PTPRK, BZW1P2, ATP13A3,
RP11-367O10.1, PTRH2, OR1AA1P, TRIO, SMG1P5, ICE1, NKRF, CPLANE1, HS6ST2, TAS2R63P, SIRPB3P, VPS13A, CTD-2146O16.1, SRPK1, AC018463.4, ITGA6, ZNF514, NDUFB4P2, ZBED6, VSTM5, ITGA2, OR7E91P, LPAR4, USP24, CDK13,
KIAA0753, CRYBA1, AP000769.1, SNX13, RP11-767L7.1, AC004022.8, RXFP4, HSPD1P11, COA1, ANKRD18A, RPS4XP18, MIOS, YBX1P7, NBEA, BCAR3, PALS2, DUXAP9, SLC20A1, BZW2, DIP2C-AS1, RP11-505K9.3, SMG1P6, CCT6A, XPO1, SCAND3P1,
GEN1, OR7E62P, RAB11FIP1P1, CENPI, CDY5P, CDY9P, RALGPS2, DYNC1H1, MAPK6P3, ZNF507, SLC38A2, LDHAL6B, NUFIP2, KPNA4, SUPT16HP1, SIX4, CCNE1, TRRAP, RBM17P2, KDELR2, NDUFS5P1, NPIPB9, TCFL5, H1-9P, RP1-154J13.2,
NF1, ALS2, ANAPC1, FEZ2, SMIM13, NBPF22P, CHML, DDX18P5, PHB1P13, ZC3H12C, CALB2, API5P2, OGFOD1P1, TAS2R46, CTRB1, RP5-1049G16.4, TSPAN6, CLOCK, NCBP1, SLC10A5, BMAL2, NFAT5, AC007318.5, SELENOI, AREL1,
RPL6P7, ACACA, AKR1C1, SLFNL1, NAA25, BMS1P22, RTEL1-TNFRSF6B, SIPA1L1, LIG3, CPT1B, RPL31P20, MAMDC4, RP4-614C10.5, CUL4B, NDC1, TMEM87B, AC003989.4, FANCC, PFN1P2, PSPH, ITGB1BP2, EEF1A1P5, OR11N1P, SPDYE16, ZNF658B,
BEST1, STC2, SMG1P3, CUL3, AC006077.4, RP11-480G7.2, UBR5, TNFRSF21, SMG1P1, GPATCH2L, RP11-219A15.1, MTCL1, PCDHA6, RP11-289A15.1, ZZZ3, VWDE, HMGA2, RFESDP1, ANKRD36, MFN1, FAM106DP, HAT1, ZNF782, TATDN2P2, GABRE,
RP11-575G13.2, AC073109.2, SETD5, SLCO1B3, CEP295, DSG2, RP11-513D4.1, TRMT5, XAGE1B, G3BP1, DNHD1, CTD-2083E4.5, KANSL1, CTD-2010I16.1, FGD6, XPO5, RYK, SCRN1, ZNF75BP, LMBRD2, TAS2R18P, GGCT, NUP160, GTF3C3, NBPF20,
PCNX4, KCTD9P1, RP11-317B17.4, PLEKHG6, PAIP1, MDN1, STRN, TARBP1, DENND11, DCAF13P3, RP3-406A7.5, ANKRD18B, EPCAM, KYNU, EHBP1, RPS23P8, PALS1, TPBG, CTD-2540L5.9, SFR1P1, SLCO1C1, GSTM3P2, RP11-315D16.2, MTFR2, RP11-745H7.1,
DROSHA, RBMX2, CASP14, HEATR1, RIF1, UGGT1, TYRO3P, ABCC2, SNX32, BICD1, C1GALT1C1, DCUN1D5, NUS1, FRMD5, RP11-123N4.4, PRMT3, WDR27, VCX3B, EIF2S2, PROB1, RALGAPB, IGF2BP2, MTAPP2, GPR52, PLD1,
BMP2KL, YPEL4, PIKFYVE, RP11-474D14.2, KRT3, VPS54, DLG1, NUP153, AVL9, KDM1A, TAS2R31, URI1, AKR1C2, TMEM131, LHX4, CRYZP1, SLC9A7, RPA3, XPO4, BZW1, TOMM70, KNTC1, POGLUT2P1, UBA6, OR52I1
